Transcription factor: ZSCAN21 (zinc finger and SCAN domain containing 21)
Species: Homo sapiens
Database: ChEA3 tissue library, pancreas
Content: genes co-expressed with the factor in samples of this tissue

Co-expressed genes (300):
ZBED8L, TRMT61B, ORC3, PSMC2, ERCC8, CNOT8, ZNF222, NOL11, GS1-124K5.12, COPS3, RPL7AP65, HOMER1, CH17-270A2.2, RINT1, RBM45, ZNF443, ZNF30, LRRC40, MRPL39, MTERF1, TRMT5, ORC5, HMGN4, CPSF3, UBA3,
PMPCB, GCFC2, SEC14L1P1, KANSL2, TRMT11, LSM12, GLO1, MTND5P9, PMS1, PRPS2, CDK7, INHCAP, CAPZA1, NDUFS2, GS1-259H13.13, ZNF699, OSGEPL1, RP11-500M8.7, PMS2P1, ZNF670, RP11-577H5.1, GFM2, SNRNP40, PFDN1, LYG1,
HDAC8, NKX2-5, ECI2, PCGF6, RP11-61N20.3, LMAN2L, AASDHPPT, CCT8, EEF1B2P6, ABITRAM, ZUP1, RTTN, NUP54, ZKSCAN5, TXNDC12, CMC4, ZNF852, RP11-486G15.1, PNMA6B, DDX50, NUP88, PPIL4, GTF3C3, NAA15, ZNF287,
ZNF77, CHCHD3, KRABD4, RBBP7, MRPL30, TRMT10A, AIFM1, C17orf58, RP11-467H10.1, CDC123, TIGD4, PRPF40A, ADPRM, FANCM, THOC3, RSU1P1, TRAPPC13, GCSHP5, RP3-382I10.7, RP11-77K12.1, RBM48, PSMD10, FBXO16, SUV39H2, GAPDHP60,
LIN52, TAF5, RGS4, RPL17P20, RP11-83M16.3, TFB2M, SLC25A5, CTD-2554C21.1, FAM185A, HSPA8P1, ECD, SF3A3, CCDC121, OLA1, C3orf38, RPL7P30, TPI1, ZNF17, PPP2CA, CETN3, ZNF79, TASP1, DARS1, ANKRD31, SLC25A17,
RP11-329A14.1, MBLAC2, DDX20, SNX25P1, XRCC4, NDUFAF7, ILF2, NANP, NKRF, HSF2, RNF138, ZNF615, CTD-2516K3.3, RP11-78H18.2, THAP9, TMEM81, ZKSCAN4, CIAPIN1, CCT4, SNX2, HDX, AASDH, FASTKD3, ARL2BP, WDR75,
RPL23AP46, PPWD1, UBE2E3, RARS2, ZNF182, YWHAQ, SNAP47, BRD8, OAT, HSPA14, BLOC1S5, ZMYM1, AMMECR1, HNRNPA1P11, RP11-203P23.2, MND1, ZNF184, ZNF177, NOC3L, INTS13, ZNF280C, VTA1P1, TDGP1, NAE1, LSM12P1,
ZNF689, IL17D, NPM1, MTERF3, ZNF614, DDX10, MARS2, ULK4P2, ZNF230, PEX19, NIPSNAP2, HDAC2, PLD6, BRINP3, BMS1P16, NIF3L1, RPL17P22, SAMM50, YWHAE, RFC5, MS4A5, MAK16, CCDC77, GOLGA7, ACTR6,
SHLD2P3, FOXO3B, GINS4, ZFP2, GTF2E2, CCNHP1, XRN2, CDC20P1, KRT18P15, KATNA1, CDC23, MTIF2, AL021546.6, DNM1L, FAM32A, PMS2P7, POLR3F, INTS10, SEMA3D, RP11-477G18.2, AOC2, TUBBP1, RP11-382N13.3, HSPA4, MIS12,
UCHL5, TIMM23, NFXL1, ZNF627, CUL5, RP11-144C15.2, ARMC10P1, RP11-819M15.2, BRCC3, ZFP69B, CTA-313A17.3, TPI1P1, PBDC1, DDX50P2, RP11-795F19.5, TMPOP2, C1QBP, PSMD14, MKRN2, RP11-423E7.1, VAX2, NUP35, JADE3, ZC3HC1, VDAC1,
PARPBP, SRSF7, DDX47, CCZ1, GTPBP10, DCAF17, SHLD3, TAF9B, ATPAF1, GLYAT, ZNF235, NUDCD1, RP11-134E15.2, EIF4A3, HAUS1, RP11-526D8.11, RAE1, VDAC3, NPM1P17, H4C1, KLK5, SLC35A1, RP11-27I1.4, MRPS9, MAP3K7,
PCMT1, FDPSP3, RP11-570P14.1, MAD2L1BP, ASB14, MDH1, IPO11, ZHX1-C8orf76, RIOK1, GNL3, SLC5A3, ME2, RP11-216L13.17, CCDC117, FSD1, SMG8, BOD1, SIRAL1, RAD54B, RP11-187C18.3, MRPL19, ZNF582, MPHOSPH10, EIF3I, CENPQ
